spine synapse
Rattus norvegicus, Gene Ontology annotations

A type of synapse occurring between an axon and a dendritic spine.

Identifier: GO:0106033
Synonyms: dendritic spine synapse
Parent terms: is a asymmetric synapse
Aspect: cellular component
Evidence codes: IDA direct assay

Genes annotated directly (3):
- Dock4 (dedicator of cytokinesis 4): located in, IDA PMID:23536706
- Gria2 (glutamate ionotropic receptor AMPA type subunit 2): located in, IDA PMID:11007883
- Grip1 (glutamate receptor interacting protein 1): located in, IDA PMID:11007883
